SCF ubiquitin ligase complex binding
Caenorhabditis elegans, Gene Ontology annotations

Binding to a SCF ubiquitin ligase complex.

Identifier: GO:1905761
Synonyms: CDL1 complex binding; CRL1 complex binding; Cul1-RING ubiquitin ligase complex binding; cullin-RING ligase 1 binding; SCF complex binding; Skp1/Cul1/F-box protein complex binding
Parent terms: is a protein-containing complex binding
Aspect: molecular function
Evidence codes: IBA biological aspect of ancestor

Genes annotated directly (1):
- C07D10.1 (F-box domain-containing protein): enables, IBA
